# C030046E11Rik

Organism: Mus musculus
Source: miEAA, miRTarBase mature

microRNAs (1):
mmu-miR-297a-5p
